Organism: Mus musculus
Source: Gene Ontology annotations
Aspect: molecular function
Evidence codes: EXP inferred from experiment; IBA biological aspect of ancestor; IEA electronic annotation; ISO sequence orthology; ISS sequence or structural similarity

Genes annotated directly (5):
- Apex1 (apurinic/apyrimidinic endonuclease 1): enables, IEA; ISS; IBA; ISO
- Apex2 (apurinic/apyrimidinic endonuclease 2): enables, IEA; ISS; IBA; ISO
- Rad9a (RAD9 checkpoint clamp component A): enables, IEA; ISS; ISO
- Trex1: enables, EXP PMID:11279105; EXP PMID:15254239; EXP PMID:17293595; EXP PMID:17355961; 3 more
- Trex2: enables, IEA

GO term: double-stranded DNA 3'-5' DNA exonuclease activity
Catalysis of the sequential cleavage of mononucleotides from a free 3' terminus of a double-stranded DNA molecule.
Identifier: GO:0008311
Synonyms: double-stranded DNA 3'-5' exodeoxyribonuclease activity
Parent terms: is a 3'-5'-DNA exonuclease activity; is a double-stranded DNA exodeoxyribonuclease activity
